Organism: Bos taurus
Source: Gene Ontology annotations
Aspect: biological process
Evidence codes: IEA electronic annotation

Genes annotated directly (1):
- ATP2B4 (ATPase plasma membrane Ca2+ transporting 4): involved in, IEA

GO term: negative regulation of citrulline biosynthetic process
Any process that stops, prevents or reduces the frequency, rate or extent of citrulline biosynthetic process.
Identifier: GO:1903249
Synonyms: down regulation of citrulline anabolism; down regulation of citrulline biosynthesis; down regulation of citrulline biosynthetic process; down regulation of citrulline formation; down regulation of citrulline synthesis; down-regulation of citrulline anabolism
Parent terms: is a negative regulation of small molecule metabolic process; is a regulation of citrulline biosynthetic process; is a negative regulation of amino acid biosynthetic process
Regulates: negatively regulates L-citrulline biosynthetic process
